# positive regulation of sodium ion transmembrane transport

Organism: Rattus norvegicus
Source: Gene Ontology annotations
Aspect: biological process
Evidence codes: IDA direct assay; IMP mutant phenotype; ISO sequence orthology

Any process that activates or increases the frequency, rate or extent of sodium ion transmembrane transport.

Genes annotated directly (4):
- Atp1b1 (ATPase Na+/K+ transporting subunit beta 1): involved in, ISO
- Prss8 (serine protease 8): involved in, IDA PMID:11373334
- Arf1 (ARF GTPase 1): involved in, IMP PMID:14563210
- Nos1 (nitric oxide synthase 1): involved in, IMP PMID:18591664

Further genes annotated to more specific terms (14):
- Atp1b3 (ATPase Na+/K+ transporting subunit beta 3)
- Fxyd1 (FXYD domain-containing ion transport regulator 1)
- Fxyd4 (FXYD domain-containing ion transport regulator 4)
- Fxyd3 (FXYD domain-containing ion transport regulator 3)
- Atp1b2 (ATPase Na+/K+ transporting subunit beta 2)
- Chp1 (calcineurin-like EF-hand protein 1)
- Fgf13 (fibroblast growth factor 13)
- Fxyd7 (FXYD domain-containing ion transport regulator 7)
- Stk39 (serine threonine kinase 39)
- Fxyd2 (FXYD domain-containing ion transport regulator 2)
- Fxyd6 (FXYD domain-containing ion transport regulator 6)
- Fxyd5 (FXYD domain-containing ion transport regulator 5)
- Ank3 (ankyrin 3)
- Scn1b (sodium voltage-gated channel beta subunit 1)

Identifier: GO:1902307
Synonyms: positive regulation of sodium ion membrane transport; up regulation of sodium ion membrane transport; up regulation of sodium ion transmembrane transport; up-regulation of sodium ion membrane transport; up-regulation of sodium ion transmembrane transport; upregulation of sodium ion membrane transport
Parent terms: is a positive regulation of sodium ion transport; is a regulation of sodium ion transmembrane transport; is a positive regulation of cation transmembrane transport
Regulates: positively regulates sodium ion transmembrane transport
Child terms with annotated genes: positive regulation of sodium ion export across plasma membrane (10); positive regulation of sodium ion import across plasma membrane (2); positive regulation of sodium ion transmembrane transporter activity (3)
